GO term: hexose:proton symporter activity
Species: Escherichia coli K-12
Database: Gene Ontology annotations
Description: Enables the transfer of a solute or solutes from one side of a membrane to the other according to the reaction: hexose(out) + H+(out) = hexose(in) + H+(in).
Identifier: GO:0009679
Synonyms: hexose:hydrogen symporter activity
Parent terms: is a carbohydrate:proton symporter activity; is a hexose transmembrane transporter activity
Child terms with annotated genes: galactose:proton symporter activity (2); fucose:proton symporter activity (1)
Aspect: molecular function
Evidence codes: EXP inferred from experiment

Genes annotated directly (1):
- fucP (L-fucose:H(+) symporter): enables, EXP PMID:17159144

Further genes annotated to more specific terms (1):
- galP (galactose:H(+) symporter)
